# adenylate cyclase-inhibiting G protein-coupled acetylcholine receptor signaling pathway

Organism: Homo sapiens
Source: Harmonizome dataset GO Biological Process Annotations 2025
Set type: biological process
Association: gene-biological process associations from curated gene annotations
Measurement: association by literature curation

Genes (8):
HRH4, HRH3, CHRM3, CHRM2, CHRM1, CHRM5, OPRM1, CHRM4

Link: http://amigo.geneontology.org/amigo/term/GO:0007197
